GO term: nuclear migration during mitotic telophase
Species: Schizosaccharomyces pombe
Database: Gene Ontology annotations
Description: The dynein-driven microtubule based nuclear migration, whereby daughter nuclei are positioned away from the cell division site prior to cytokinesis.
Identifier: GO:0090561
Parent terms: is a nuclear migration along microtubule
Aspect: biological process
Evidence codes: IGI genetic interaction

Genes annotated directly (2):
- myp2 (Myo3-like myosin II heavy chain myp2): involved in, IGI with bgs1 PMID:23087209
- klp2 (kinesin-14 family minus-end directed microtubule motor Klp2): involved in, IGI with bgs1 PMID:23087209
